Gene list: GOBP_POSITIVE_REGULATION_OF_TYROSINE_PHOSPHORYLATION_OF_STAT_PROTEIN
Species: Mus musculus
Database: MSigDB 2026.2.Mm, GO biological process
Description: positive regulation of tyrosine phosphorylation of STAT protein
Exact source: GO:0042531

Members (30):
- Arl2bp (ADP-ribosylation factor-like 2 binding protein)
- Cntf (ciliary neurotrophic factor)
- Csf1r (colony stimulating factor 1 receptor)
- Ctf1 (cardiotrophin 1)
- Erbb4 (erb-b2 receptor tyrosine kinase 4)
- Fgfr3 (fibroblast growth factor receptor 3)
- Fyn (Fyn proto-oncogene, Src family tyrosine kinase)
- Hes1 (hes family bHLH transcription factor 1)
- Hpx (hemopexin)
- Ifng (interferon gamma)
- Il12a (interleukin 12a)
- Il13 (interleukin 13)
- Il13ra1 (interleukin 13 receptor, alpha 1)
- Il18 (interleukin 18)
- Il2 (interleukin 2)
- Il21 (interleukin 21)
- Il31ra (interleukin 31 receptor A)
- Il4 (interleukin 4)
- Il4ra (interleukin 4 receptor, alpha)
- Isl1 (ISL1 transcription factor, LIM/homeodomain)
- Jak2 (Janus kinase 2)
- Kit (Kit proto-oncogene receptor tyrosine kinase)
- Lck (lck proto-oncogene, Src family tyrosine kinase)
- Osm (oncostatin M)
- Parp14 (poly (ADP-ribose) polymerase family, member 14)
- Parp9 (poly (ADP-ribose) polymerase family, member 9)
- Pecam1 (platelet/endothelial cell adhesion molecule 1)
- Pibf1 (progesterone immunomodulatory binding factor 1)
- Tnfrsf18 (tumor necrosis factor receptor superfamily, member 18)
- Tnfsf18 (tumor necrosis factor (ligand) superfamily, member 18)
